microRNA set: Trim37
Species: Mus musculus
Database: miEAA, NPInter mature

microRNAs (6):
- mmu-miR-1970
- mmu-miR-17-3p
- mmu-miR-505-3p
- mmu-miR-666-3p
- mmu-miR-20b-3p
- mmu-miR-674-3p
